Set: ZNF12 human tf ARCHS4 coexpression
Species: Homo sapiens
Database: Enrichr library ARCHS4 TFs Coexp
Set type: genes whose expression correlates most with the named gene across public RNA-seq samples
Resource: http://amp.pharm.mssm.edu/archs4

Genes (299):
BDP1, CYP4F25P, RARS1, MAK, MCM3AP, RP11-478C6.6, IKZF5, RP11-601H16.1, PIAS1, GOLGA4, RP11-159H10.4, BCL7A, RP11-409K20.7, SF3B1, IBTK, ZNF8, MMS22L, BPTF, TBC1D23, MORF4L1, BRCA1, PAX6, DNAJC16, ZBTB33, IFNG,
SPTY2D1, SRSF3, ERCC6L2, SYNCRIP, BCLAF1, ZNF826P, C2orf69, WAPL, AC083899.3, USP1, RABGEF1, KLHL7, LCA5, ZNF613, TAOK1, NBEA, ZFP64, ZBTB44, SMARCAD1, ZBED6, DNTTIP2, DHX8, FBXO11, CYP4F32P, ANAPC10P1,
TASOR, CEP350, ABRAXAS1, REST, SAR1A, AEBP2, FOXO3B, ARSG, PER3, TXNL1, MGA, ATAD2B, DDIT4, FOXJ3, SMG1P5, GPR161, ARPP19, BRAF, WDR75, DAB1, MCPH1, DPRXP4, RP4-633I8.3, DEUP1, SAMD8,
MKLN1, ZNF275, MSH6, RP11-611O2.3, RAP2A, OR2A20P, BNC2, REV1, EFCAB7, ZMYM1, XPO1, OR7E162P, RBM39, HTR5BP, ZNF606, TMTC3, ZNF426, OR52D1, ZNF441, TP53INP1, C4orf46, TAS2R12P, USF3, USP3, HCFC2,
ESCO1, PPP4R2, BCAT1, AC009506.2, RICTOR, FCF1P2, SNX14, PDHX, SSR1, PDS5B, TCFL5, PHIP, TPR, PALB2, ADAM10, ZGRF1, DYRK1A, RBM25, MAMLD1, PGM3, EMC2, SSTR1, MEIS2, COPB2, NAB1,
PANK2, PAPOLA, TRIP11, SCAF8, SEMA6D, GSKIP, FNDC3A, RP11-678L1.1, ZNF805, FRS2, ACBD3, TNFSF8, CAMK2D, C1GALT1, ERICH6B, CBX5P1, TMEM117, GLDC, RP11-460G11.2, RPS12P20, MS4A5, RP11-309L24.6, RIF1, KTN1, STT3B,
ZBED5, HILPDA, GTF3C4, NEDD1, FAR1, ZNF649, RAD21, FARSB, ZNF292, TSPYL5, SNX30, RPL12P30, HAT1, SUCO, XX-CR54.1, PUM2, TMEM263, ODR4, JMY, MYSM1, SPATA33, HNRNPA3P12, MSL1, ZNF451, DCTN4,
PPP1CB, NRBF2, PRSS48, RP11-488L18.4, ZNF780A, BMI1, CGGBP1, CTC-507E2.2, EIF4EP1, SDCBPP2, CTD-2666L21.1, TOP2B, RAB28, CH17-296N19.1, GOLT1B, SLC25A36, DDX3X, ARHGAP32, WEE1, USP6NL, APPBP2, UBTD2, TMEM116, RAB39A, ZNF549,
TMEM39A, MFAP3, DONSON, KYAT3, RAG2, ENOX1, DDAH1, HLTF, NUFIP2, CACUL1, DCP2, ARFGEF2, ABCA5, COG3, CDK1, HK2P1, HAUS6, NOL8, RAB21, CEP83, CCND2, ERC1, ZNF415P1, SASS6, N4BP2,
HERPUD1, NCKAP1, PURA, ZNF550, ZBTB43, RMP64, RAD17, RP5-961K14.1, BRCA2, METTL14, PCMTD2, SRBD1, SLC33A1, TNPO1, ANAPC13, WTAP, NPAS4, MYNN, NHS, SIKE1, NEXMIF, MARCKS, ZNF518B, HEATR1, HIBCH,
YES1, ZNF572, LRP6, EIF3E, GALNT1, TUFT1, GOPC, FSD1L, TOR1AIP2, SMC3, DPY19L4, IFNAR1, ZNF286B, RP11-3B12.4, LCOR, USP31, INTS2, ZNF271P, TTC27, DHX36, AC108463.2, N4BP2L2, USP34, CTD-2207L17.1, SEC14L3,
BP-21264C1.1, C21orf91, AQR, BNIP3P26, B3GALNT1P1, LHB, RP11-195E2.1, STK38L, CPSF2, ZNF845, ZNF654, LASP1NB, ZNF189, RP11-481K16.2, HAPSTR1, H3-3B, TMF1, SLC5A3, SCAF11, AC003989.3, BCL10, SEC31A, SOCS4, WASHC4
